Organism: Homo sapiens
Source: Harmonizome dataset GO Biological Process Annotations 2023
Set type: biological process
Association: gene-biological process associations from curated gene annotations
Measurement: association by literature curation

Genes (27):
CTNNB1, PTPRU, STX4, RIC3, VCL, WNT11, PTPRK, FGF7, FBLN5, CD177, JAM3, FLNA, ARF6, ANGPT1, SMURF1, GGA2, GPIHBP1, GGA3, GGA1, ANK2, FGF10, UNC50, MESD, PRRT1, USP4,
FCN1, EMP2

Gene list: protein localization to cell surface
A process in which a protein is transported to, or maintained in, a location within the external part of the cell wall and/or plasma membrane. (Gene Ontology, GO_0034394)
Link: http://amigo.geneontology.org/amigo/term/GO_0034394
